# G-protein alpha-subunit binding

Organism: Rattus norvegicus
Source: Gene Ontology annotations
Aspect: molecular function
Evidence codes: IBA biological aspect of ancestor; IDA direct assay; IEA electronic annotation; IMP mutant phenotype; IPI physical interaction; ISO sequence orthology; ISS sequence or structural similarity; TAS traceable author statement

Binding to a G-protein alpha subunit. The alpha subunit binds a guanine nucleotide.

Genes annotated directly (36):
- Adgrv1 (adhesion G protein-coupled receptor V1): enables, IBA; ISO
- Adrb2 (adrenoceptor beta 2): enables, IPI with Gnas PMID:19942860
- Agtr2 (angiotensin II receptor, type 2): enables, TAS PMID:14657020
- Ccdc88a (coiled-coil and HOOK domain protein 88A): enables, ISO
- Crhr1 (corticotropin releasing hormone receptor 1): enables, IPI with Gnas PMID:20548297; IPI with Gnao1 PMID:20548297
- Drd1 (dopamine receptor D1): enables, IPI with Gnas PMID:15798088; ISO
- Drd5 (dopamine receptor D5): enables, IPI with Gna13 PMID:12623966; IPI with Gna12 PMID:12623966
- F2r (coagulation factor II (thrombin) receptor): enables, ISS; ISO
- F2rl1 (F2R like trypsin receptor 1): enables, ISS; IEA; ISO
- Gnas (GNAS complex locus): enables, IPI with UniProtKB:Q63803 PMID:11447126
- Gpsm1 (G-protein signaling modulator 1): enables, IDA PMID:10559191; IBA; IEA
- Gpsm2 (G-protein signaling modulator 2): enables, ISO
- Gria1 (glutamate ionotropic receptor AMPA type subunit 1): enables, IPI with Gnas PMID:19942860
- Htr1a (5-hydroxytryptamine receptor 1A): enables, IPI with Gnai1, Gnai3, Gnaz, Gnao1 PMID:16772521
- Htr2b (5-hydroxytryptamine receptor 2B): enables, ISS; ISO
- Igf1r (insulin-like growth factor 1 receptor): enables, IPI with Gnas PMID:19764351
- Igf2r (insulin-like growth factor 2 receptor): enables, IDA PMID:16407557
- Kcnj6 (potassium inwardly-rectifying channel, subfamily J, member 6): enables, IDA PMID:15731196
- Lpar1 (lysophosphatidic acid receptor 1): enables, IMP PMID:16504475
- Lpar3 (lysophosphatidic acid receptor 3): enables, IMP PMID:16504475
- Myh9 (myosin, heavy chain 9): enables, IDA PMID:20068007
- Npy2r (neuropeptide Y receptor Y2): enables, ISO
- Nucb1 (nucleobindin 1): enables, IDA PMID:21653697; IDA PMID:9647645; IEA
- Nucb2 (nucleobindin 2): enables, IDA PMID:21653697; IEA
- Oprm1 (opioid receptor, mu 1): enables, ISS; IBA; ISO
- Plcd4 (phospholipase C, delta 4): enables, ISS; ISO
- Ppp5c (protein phosphatase 5, catalytic subunit): enables, IDA PMID:12176367
- Rgs12 (regulator of G-protein signaling 12): enables, IPI with Gnai3 PMID:11387333
- Rgs14 (regulator of G-protein signaling 14): enables, IPI with Gnai3 PMID:11387333; IEA
- Rgs19 (regulator of G-protein signaling 19): enables, IDA PMID:8986788; IPI with Gnai3 PMID:8986788
- Rgs22 (regulator of G-protein signaling 22): enables, IEA; IBA; ISO
- Rgs4 (regulator of G-protein signaling 4): enables, IPI with Gnao1 PMID:20530129; IDA PMID:28115169; IDA PMID:9108480
- Rgs7 (regulator of G-protein signaling 7): enables, IDA PMID:10092682; ISO
- Rgs8 (regulator of G-protein signaling 8): enables, IPI with Gnao1 PMID:9394004
- Ric8a (RIC8 guanine nucleotide exchange factor A): enables, IDA PMID:12509430; IPI with Gna13, Gnai1, Gnai3, Gnai2 PMID:12509430; IDA PMID:31155309; IDA PMID:32103024; 4 more
- Ric8b (RIC8 guanine nucleotide exchange factor B): enables, ISS; IBA; IEA; ISO

Genes annotated directly: enables, IEA; ISO (7):
- Ccdc88c (coiled-coil and HOOK domain protein 88C)
- Drd2 (dopamine receptor D2)
- Gas2l2 (growth arrest-specific 2 like 2)
- Rgs1 (regulator of G-protein signaling 1)
- Rgs10 (regulator of G-protein signaling 10)
- Rgs2 (regulator of G-protein signaling 2)
- Sash1 (SAM and SH3 domain containing 1)

Identifier: GO:0001965
Synonyms: G-alpha protein subunit binding
Parent terms: is a protein binding
